# Kdm4c (lysine (K)-specific demethylase 4C)

Organism: Mus musculus
Source: ChIP-Atlas target genes
Method: ChIP-seq peaks within 1 kb of the transcription start site, averaged over public experiments; at most 1,000 genes are listed

Genes ranked by mean peak score (1000):
Rdm1, Eapp, Ilf2, Gtf3c6, Knl1, Tex14, Agbl5, Alyref2, Fbxo31, Prmt5, Sacm1l, Fmc1, H4c8, Ctnna3, Mynn, Asmt, B4gat1, Wbp4, Elf1, Ndufs7, Sspn, Rab11a, Tia1, Polg, Smarcc2,
Ppp6r3, Poldip3, Mettl26, Cfap418, Rnase4, Ang, Rps29, Vmn2r4, Grcc10, Ap1g1, Polr3e, Acp6, Lta4h, Srrd, Hps4, Prdm15, Tti2, Itprip, Oasl1, Edc3, Psmb3, Mvk, Mmab, Ticrr, Ccdc107,
H2bc24, H2bc23, H2ac24, H2ac23, H4c4, Dffb, Zfyve9, H2bc12, H2ac12, Ncoa5, Nek4, Atg4c, Mff, Plekhg2, H2bc15, H2ac15, Cpsf1, Pex7, Saraf, Jarid2, Fanci, Osbpl9, Zfp407, Fitm2, Rrp1,
Clpb, H2bc4, H2ac6, Mrpl3, Ppig, Pigq, Dpp9, Tpm1, H1f3, BC107364, H4c17, Galnt11, H2bc8, H2ac8, Nt5c2, Noc4l, Ddx51, H4c11, Zpbp, Ogfod3, Hexd, Qsox2, Btbd9, Rbm18, Mrrf,
Pigk, Cfl2, Ginm1, Ankib1, Celf4, H2bc6, Dnajc11, Steap3, Slc30a5, Cmklr1, Def8, Arfgef1, Ranbp2, Pskh1, Ttc41, Mccc1, H2bc3, Snapc2, Plaa, Trp53rkb, H4c3, Ttc17, Marchf8, Hlcs, Zfp523,
Gna12, Usp15, Phc2, Prpf39, Prkacb, Cnnm4, Mob4, Brd7, Asnsd1, Asdurf, Jak1, Guf1, Slc35a3, Stimate, Hpf1, Smap2, Hjurp, A730008H23Rik, Dus3l, Hif1a, Mrpl21, Ighmbp2, Ptcd2, Kansl3, Rnf166,
Ctu2, Jrk, Pih1d2, Nkapd1, Gtf2h2, Mfn2, Kdm8, Gapvd1, H4c6, Stk3, Nudcd3, Cep104, Rims3, Rhot1, Mrpl44, Thoc2l, Xylt2, Copb1, Fbxw8, Coa6, Tsfm, Naxe, Braf, 1700066M21Rik, Rnaset2b,
H2ac19, H2ac18, Zfp729a, Commd2, Tamm41, Rad54l2, Nsfl1c, Casp8, Zbtb21, Atp6v1h, Tbc1d20, Sucla2, Ndufs4, Vps13b, Alkbh3, Zfp768, Scyl3, Trp53rka, Ryr3, Dnajc30, Slc7a6, Tmem267, Arl5a, Sec22b, Med30,
Tarbp1, H3c15, H3c14, H1f4, Cdc16, Washc1, Mettl9, Tnpo3, Tma16, Sumf1, Ncbp2, Ncbp2as2, H2bc11, H2ac11, Vps4a, Dusp23, Smn1, Letmd1, H1f2, Dusp12, Ankrd13c, Uba5, Edem3, Acad11, Mlst8,
Mecr, 2300009A05Rik, Yipf4, Nudt11, Dnttip1, Garre1, Ino80, R3hcc1, Ubqln1, Rsad1, Pole2, Gon4l, Mia2, Dennd6a, Srp19, Dmap1, Cog7, Pdss1, Nploc4, Micu2, Asb7, Cpox, Tmem248, Zfp748, Smco4,
Ppp2r1b, Zfp959, Tmem68, Tgs1, Coq2, Epm2a, Pms1, Ormdl1, Zfand6, Vps36, Rnaset2a, Krit1, Smad5, Ndufc2, Dnajc24, Zdhhc1, Ndufb3, Hycc2, Tc2n, Dcaf10, Tsen15, Mtap, Timm22, Usp30, Snrpa1,
Mrps27, Itgb3bp, Efcab7, Supt7l, Slc4a1ap, Appl1, Tyw5, Tatdn3, Nsl1, Maip1, Prmt9, Clcn4, Smap1, Pithd1, Klhl22, Rfk, Arnt, Vac14, Nup93, Nck1, Ttc4, 2310057M21Rik, Actr1b, Tgfbrap1, Ppa2,
Caap1, Ap4e1, Rufy2, Hnrnpa0, Dld, Cul2, Mtx2, Gpam, Stard3, Ampd3, AU041133, Uhmk1, Bms1, Gtf3c3, Cstf1, Aurka, Bud13, Ppp6r2, Parp2, Mtg1, Fam98b, Wdr36, Usp42, Ndufaf1, Malsu1,
Eri1, Nelfb, Klhl9, H4c14, Uimc1, Stk38l, Kctd3, 5730455P16Rik, 2510002D24Rik, Ttll12, Ift88, Idh3a, Dph5, Timm23, Parg, Casp8ap2, Tmem134, Dync1li2, Cfap298, Aip, Psip1, Phf20l1, Naa20, Brap, Acad10,
Tbca, Chd1l, Ccdc91, Itsn2, Prepl, Mapkapk5, Camkmt, B9d1, Zcrb1, Wdr41, Snx16, Pphln1, H4c18, Fbxw2, Eef1akmt2, Rock2, Lrrc57, Haus2, Btbd1, Syt17, Vps37d, Dym, Chmp6, Rp9, Ndufs3,
Kbtbd4, Atad3a, Triap1, Gatc, Gatad1, Ptpra, Cyb5r4, Meaf6, Cyld, Erlec1, Dcp1b, Asb3, Zcchc7, Phf24, Spg11, Nup205, Rsrc1, B3glct, Ttc14, Rabl6, 9130401M01Rik, Prkar1a, Atpaf1, Pdlim5, Mrpl15,
AI597479, Aggf1, Ppil3, Nif3l1, Edc4, Alkbh7, Zdhhc7, Efcab14, Rttn, Mtmr9, Iqch, Aagab, Opa1, Dennd10, Bnip2, Specc1l, Cmc2, Cenpn, Slf1, 2210408I21Rik, Nmnat1, Lzic, Tnrc6a, Ubr3, Sec63,
Map4k5, Hace1, Atl1, Rexo4, Capn7, Tinf2, Serpinb6a, Stx18, Crls1, Gm6812, Ehmt1, Bloc1s6, Washc4, Rnf14, Heatr6, Ift54, Mtmr3, Pik3cb, Nudt1, Ldah, Coq10b, Rbm17, Dus2, Ddx28, Mfn1,
Ndc1, Fam8a1, Fam174a, Prodh, Trmt5, Slc38a6, Dlst, Ccdc71l, Tmem181a, Cnih1, Elp1, Abitram, Man2b2, Xrcc2, Tmf1, H3c7, H2bc9, Yeats2, Dus4l, Cog5, Tent5c, Get4, Pdcd6ip, Pak2, Avl9,
Zfp11, Ufl1, Nr6a1, Erlin2, Alg1, Homer1, Crem, Stxbp3, Smg7, Isl1, H13, Cab39, Dip2b, Rhbdd2, Golga4, Etaa1, Cep135, Ccdc88a, Zfp119a, Btbd8, Snrnp48, Mrpl58, Tpp2, Gorasp2, Atf6,
Mpv17l, Lrp6, Arhgap28, Rpn2, Phc3, Mroh8, Ap3s2, Smc5, Sdcbp, Uqcrfs1, Rc3h2, Gfm1, Ermp1, Map2k5, Hps3, Spg7, Focad, Eif3e, Get1, Xxylt1, Pcdh17, H6pd, Polr1has, Polr1h, Vps13d,
Acss2, Zfp212, Srp9, Pafah2, Zfp691, Spg21, Cenps, Pex3, Impa1, Adat2, Lsm6, Mtif3, E2f5, Dr1, Pom121, Pdp1, Galk2, Cops2, Tmem201, Gga1, Ulk2, Camk4, Fdx1, Ints15, Dnajc25,
Siah1a, Fam227b, Dtwd1, Atp8a1, Fgfbp3, E130308A19Rik, Ube2h, Saal1, Ripk1, Mtfmt, Adrm1, Stxbp4, Cox11, Cdk5rap1, Pigh, Zdhhc3, Exosc7, Cdk8, Gsk3a, Ssbp2, Ints14, Eif3m, Ddx39a, Ppp1r12b, Inip,
Zfp607b, Ssu72, Rbm48, Pex1, Map3k10, Zfp786, Mthfsd, Mterf4, Itch, Dis3l2, Rnf135, Peli1, Aspm, Vps37b, Tut7, Pet117, Kat14, Coprs, Golga3, Cdc73, Atr, 1700065D16Rik, Clpx, 9430038I01Rik, Uchl3,
Trim39, Nvl, Gabpb1, Fbxo21, Zfp868, Upf3a, Mon2, Fmnl3, Elmod2, Zfp386, Rab23, Kansl1, Adk, Wdr75, Mitf, Dlat, Ambra1, Fnip1, Rwdd2b, Mtmr2, Got2, Pemt, Cfap20, Washc5, Shprh,
Rc3h1, Nsmce2, Clybl, Prdm9, Chchd3, Zfp276, Vps9d1, Mapkbp1, Prkci, Smarcad1, Klhl12, Ipo9, Ankrd40, Rbm22, Lmbrd1, Wdr70, Secisbp2l, Nap1l4, Naaa, Hcfc2, Bbs10, Acbd6, Ark2n, Nudt15, Fnta,
Ndufa12, Ndfip1, Lpcat4, Lgalsl, Commd10, Sel1l, Pusl1, Btaf1, Atp9b, Atp13a1, Acap3, Klhl23, Fam133b, Camta2, Phkb, Itfg1, Actr5, Taf9, Rad17, Dvl3, Ak6, Plekha8, Mfhas1, Scap, Ndufb8,
Ube2f, Tmem39a, Nae1, Ca7, Ltn1, Cwc22, Cog3, 1700025G04Rik, Efr3a, Herc1, Gins4, Cul5, 4930453N24Rik, Pmvk, Neto2, Mrm3, Lyzl4, Glod4, Abcf1, Ttll4, Actl6a, Tnpo1, Mrpl42, Trmt10c, Rdh14,
Bloc1s1, Zfp511, Tubgcp2, Tmem39b, Uqcrc1, Tmem170, Taco1, Snrpd1, Galnt2, Ttc7b, Prkar2b, Tmem203, Psma1, Ndor1, Metap1, Ints10, Atp13a3, Ddx18, Twsg1, Hsf1, Cep78, Cep192, Bop1, Bloc1s4, Nelfcd,
Nbeal1, Zfp637, Rpgrip1l, Nup54, Nudt5, Nrbp1, H2bc22, H2ac22, Fto, Cdc123, Mast2, Zfp12, Zfp101, Slc30a9, Slc25a3, Pfkm, Heatr3, Vps25, Nadk, Mblac1, Ddx46, Rnmt, Mims1, Rapgef1, Noazfp,
Zdhhc13, Vps33a, Tmem260, Mtx3, Sptlc1, Snap47, Med23, Jmjd4, Fam3c, Exoc2, Map3k5, Man1b1, Zbtb49, Zbtb17, Mprip, Lyar, Lig4, Armc1, Ankrd44, Wiz, Klhdc10, Fktn, Trdmt1, Cdc50a, Sepsecs,
Zmym4, Nars2, Wdr45b, Coa8, Clcc1, Bag5, Ascc3, Denr, Unc50, Mrtfb, Mkln1, Elf4, Coa5, Atp6v0e, Chmp5, Bag1, Slu7, Mtmr6, Fez2, Dtwd2, Slbp, Rce1, Med17, Hgsnat, Zbtb40,
Snx4, Crtc3, Trpc4ap, Tnks, Sdf2l1, Ppp5c, Ndufa5, Idh1, Gm9222, Ext2, Asb15, Endov, Ylpm1, Ogdh, Itgb1bp1, Cpsf3, Atmin, Zkscan8, Rnf130, Psmd9, Pde7a, Oxr1, Spopl, Ltv1, Zfp866,
Tor1a, Pwp1, Pitpna, Elovl7, Esyt2, Dnaja2, Ap1ar, Tubgcp6, Snrk, Rhobtb3, Pcid2, Mink1, Cul4a, Vps37a, Ubac1, Trim41, Tm2d1, Scoc, Gopc, Gne, Cnot7, C1galt1, Clasp2, Casc3, Tmem242,
Stox1, Ppp3cc, Cfap97, Agfg1, Abhd16a, Pdrg1, Nelfa, Lyrm2, Kcnh1, Gm33989, Tbc1d2b, Pole3, Farsa, Champ1, Aars2, 4933430I17Rik, Sik2, Marchf2, Lypla1, Nfx1, Zfp799, Mrps35, H3c6, Zfp282, Wdr4,
Vta1, Pus10, Kptn, Kmt2d, Nipa1, Kctd2, Pabir1, Atp5pd, Afg3l2, Zfp963, Tsr3, Trrap, Gnptg, Sirt1, Lacc1, H4c12, Ccdc122, 2310061I04Rik, Pfdn5, Lrch3, Gar1, Mtbp, Mrpl13, Dhx30, Usp3,
Trap1, Afg2b, Gemin5, Ddx20, Coq7, Prkab2, Pacsin2, Sar1a, Otub2, Riox2, Nol7, Nbn, Mapkap1, Tbc1d9b, Smu1, Odf2l, Rnf187, Rabgap1, Thoc3, Fam177a2, Fam177a, Irak3, Arb2a, Dnajc1, Cct8,
Smad4, Kif3a, Katnal1, Zfp759, Hmox2, Ddx55, Zcchc9, Usp40, Kpna3, B3gat2, Bmal1, Ak5, Nab1, H4c9, Dzip3, Dvl1, Cip2a, Becn1, Zzef1, Pik3c2a, Cyb5d2, Trappc6b, Tm2d3, Pdpr, Nsmce4a,
Bzw1, Tmem9b, Tfam, Polr1b, Mtmr10, Cnnm3, Lsm11, Ckap5, Cd320, Slc24a3, Senp8, Rala, Myo9a, Mrps18c, Helq, Golga1, Ccdc57, Snx25, Otulin, Dnm1l, Slk, Lars2, Ddost, Cmss1, BC048403,
Sin3b, Mrps31, Erc1, Smim13, Ppil4, Med16, Fank1, Etfa, Dhx32, Ap5s1, Ammecr1l, Polr1f, Tmem131, Rbck1, Ndufaf7, Mmadhc, Cebpz, Zc3h18, Oxa1l, Nt5e, Mrs2, Gnptab, Rptor, Phrf1, Lrp12
